Organism: Homo sapiens
Source: singleCellBase
Tissue: Brain

Markers, PMID 30089906 (1):
EOMES

Cell type: Neuroblasts, Brain
Papers: RNA velocity of single cells
